Factor: PRDM2 (PR/SET domain 2)
Species: Homo sapiens
Database: ChIP-Atlas target genes
Method: ChIP-seq peaks within 1 kb of the transcription start site, averaged over public experiments; at most 1,000 genes are listed

Genes ranked by mean peak score (856):
CASC3, STAT6, TEX19, RGPD2, RGPD1, MTRNR2L2, POLR2J3, MTRNR2L8, ZNF566, THOC3, CATSPERG, SOX8, LMF1, ZNF565, ZNF146, ZNF383, NTNG2, ZNF527, ZNF790, PTPRU, CYP4F11, SPRING1, RNFT2, ZNF850, ATXN7L2,
ZNF260, ZNF571, ZNF540, RSPH4A, ZNF829, ZNF568, ERRFI1, SLC2A12, LRP6, BAG6, GAGE8, GAGE2E, GAGE2D, GAGE13, AUNIP, TMCC2, FBXW4, CADM4, ARSA, CA11, SPDYE14, SPDYE10, SPSB1, FOXS1, ARFGEF2,
ZNF233, SLC6A6, ITFG2, ASGR2, DLGAP3, SAMD4B, WSCD1, TRIP4, LSR, ZNF573, IRX3, DCP1B, NUF2, COL6A1, UBE2QL1, ODAD2, BICC1, ZNF567, ZNF546, ZNF358, TMEM98, SF3A3, PLK5, PHLDB3, TMEM248,
NFIX, GAGE2C, GAGE2B, GAGE2A, PCSK1N, MPI, ABCA3, MIS18A, IFNAR1, NME1-NME2, NME1, ASPHD1, NDUFS7, STX16, PAFAH2, SLC35E2B, LPCAT2, PKM, LRFN3, FAM234A, MBD1, FOXK1, ECE1, SPACA6, SLC24A1,
INTS14, COQ8B, ZNF345, ADGRG1, SKAP2, SCN1B, MAN2C1, HARS2, HARS1, COL6A2, DUS3L, ZNF773, GPR137, ZNF420, ZYG11B, CHRFAM7A, ZBTB45, WASHC2A, BLOC1S2, HAGH, FAHD1, CZIB, ZSCAN22, TDRKH, BTN3A2,
RAB7B, PRRT4, MRPL39, RHEBL1, FRA10AC1, CNTROB, CCDC59, GOSR1, PAF1, RPL37, H4C15, H4C14, RIMOC1, GBA1, ADAMTS10, USP17L15, ZNF793, RASD2, PRKAR1A, IPO13, H2BC18, PPP1R11, CBR1, ERAP1, C19orf53,
HEXA, RAVER1, MUC1, GRID1, KMT2B, ZFP30, ZCCHC24, COA6, ZMPSTE24, RPL5, TMEM114, NHSL3, NOL7, MAGOHB, ZNF780A, RBSN, TBC1D2B, CIC, TGM2, RASGRF2, SLC1A3, ZNF461, LYPD5, CCDC187, H2BC26,
H2AC25, REXO4, GINS3, SNX8, PROX1, CNTRL, C5, EXO1, ZNF292, ZNF529, DBF4B, SIRT4, RBM42, ZNF71, SSTR2, MVK, CCDC77, MTF2, BRD7, ACHE, SARM1, JCAD, RABGAP1L, MTR, LRRC23,
SRSF7, MRM3, GLOD4, BAIAP2, EFTUD2, DNAAF19, MTMR12, FBXO27, ZNF471, BTN3A3, TBC1D25, TAMM41, ASXL3, SETD1A, LRRC59, LRFN2, IGDCC4, OBSL1, INHA, DEDD, GMNN, ZNF382, FAM20C, TMEM222, RNPS1,
GFRA1, CAMK2N1, ASNS, LRFN1, H3C13, GOSR2, ZNHIT6, IGSF21, HEXIM1, AJUBA, MC5R, CASP7, PLEKHO2, NRSN2, RNF8, NDUFA2, IK, GPR85, MRPL55, LEMD3, DPF1, PSMC5, PRMT2, FTSJ3, DYRK1B,
ADAMTSL2, WDR4, WDR26, TBXA2R, SEMA6D, MDGA1, ITGB3BP, EFCAB7, WASF2, RNF207, CCDC107, RELT, KCTD2, CYB5R3, ATP5PD, SLC6A9, KLHL32, CFAP418, BCAS3, ZNF284, TMEM191B, PDIA3, WWOX, AP1G1, SRGAP3,
SLC35A1, ZNF585B, SEC11A, DMAP1, TMEM259, RBKS, NACA, GTF2H2C_2, GTF2H2C, CHUK, BABAM2, SYNCRIP, CPPED1, BUB1B, USB1, S100A13, RHOT1, CHTOP, TNFSF9, ADAR, PHF19, TXLNB, TSHZ2, PNPLA6, PNP,
PDCD2L, METTL1, MED11, LTA4H, KDM5C, EEF1AKMT3, DSTYK, ZNF48, RSRP1, HMGCS1, DCAF10, BMPR1B, CBR3, CAP2, UQCRC1, RTL8A, PAIP2, NR4A1, GSTA4, ERICH6, DNAJB12, CIPC, AP2B1, WDR18, NFKB2,
TUBGCP3, SUPV3L1, SMAP2, SBK1, PAK4, MYCBP2, CSDE1, NUFIP2, CD300A, C12orf43, ZNF585A, ZNF428, USP30, TRIM35, TMEM242, SEC23B, PTK2B, EPHX4, EIF2B3, CYB5R4, CLASRP, ADAM15, SZT2, SMC1A, RIBC1,
RBBP5, MED8, LMTK2, ZSCAN25, TM2D1, RPS19, MRPL4, BCL9, ACTN2, RGL2, PSMB10, INTS12, GSTCD, CNIH3, ARHGEF5, VPS33A, TRAPPC9, NR2F6, KIFC3, H2BC12, H2AC12, GTF3C5, CLASP2, CNOT12, RNF121,
PDE4A, NDUFS3, LOC100133315, KBTBD4, GPKOW, EPB41L1, CDO1, ZNF425, ZNF398, EIF3CL, EIF3C, PMVK, PMF1-BGLAP, PMF1, NOP16, MSRB3, MAP9, HIGD2A, FGD3, ZNF583, SLC35A3, NBPF1, CACNB3, URB1, SYTL1,
SEPTIN5, PLPPR2, PHLDA1, MCOLN1, DNAJC18, CCN2, SUPT7L, SLC4A1AP, RPS4X, RAP1GAP, MPHOSPH8, DUSP4, CFAP410, ARPP19, TBL3, TBC1D19, MNMIP1, SF3B5, OCA2, NBN, DSP, ZFP14, XPO5, STX6, SNRPD3,
POLH, PAXBP1, KAAG1, JMJD1C, HEXB, GUCD1, DCDC2, C15orf61, URB2, TYK2, TNPO3, TAF5L, SSBP1, RARS2, ORC3, GHITM, FUS, ZNF181, TTC1, TACO1, SMG7, PRR19, PAFAH1B3, MAPT, KCTD15,
GPC4, ERCC4, EPS8, RBL1, PDE1B, MICU1, FDXR, ALX1, ALKBH3, PPP5C, RPL26L1, NUDT3, ANKRD36C, SPRED1, SPG21, P3H4, MRPS31, MDN1, LRWD1, FKBP10, ALKBH4, USPL1, UFD1, TMEM101, POLR3E,
PLA2G15, HMGB1, ESCO1, CDC45, BTN2A2, ZNF300, TIMM22, TFDP1, RAB11FIP1, MRPL21, MKLN1, IGHMBP2, GPN2, EIF2D, COG2, USP36, BLTP3A, MAP2K5, GTPBP3, CCDC91, TP53BP1, TFPT, SUPT5H, SERINC2, PSMD8,
PRPF31, MAP4, MAP3K5, HDAC4, C18orf21, ZNF764, YBX3, WDR36, UBE3B, PRCP, NDUFB3, HYCC2, DLL3, DDIAS, STX4, PTP4A2, PCGF1, GPSM3, SLC38A12, NECAP2, NAT9, MMGT1, MED23, IDH1, VPS4B,
SEZ6L2, RYR2, PNPO, LRIG2, JPH3, GGN, EIF3K, XPNPEP3, ST13, SRF, LZTS2, HSPBP1, GTF2H4, CLPB, BSDC1, SDHB, SDHAF1, SCAMP3, NDUFB2, GHR, CLSTN3, TSNAX, TOMM7, ROPN1L, RIMBP3B,
POLG, IDS, HSP90AB1, ERBB3, CMSS1, CFAP43, CCDC88A, AEBP2, ADK, TRMO, SMPDL3A, PPP5D1P, NFASC, MXI1, CALM3, ATP6V1C1, ZNF593, SRSF1, RAB11A, CTPS1, C1orf232, VPS50, VARS1, TTC36, TMEM25,
SPEF2, SOX9, RGL1, PSMC4, MINPP1, HEPACAM2, ENO2, CAMK1, ARPC5, ZNF230, FASTKD4, NECTIN2, DOHH, ZCWPW1, SLC25A23, MEPCE, GTF2H5, ADRB1, STAM2, PKIG, IFNAR2, HSD17B4, DPP8, DHDDS, CACTIN,
ALDH9A1, ACBD3, TXNDC15, SNRPE, PRRC1, OVCA2, GOT2, GID8, DIDO1, CCDC184, ATG7, ZNF582, WDR59, VPS53, PKP4, PIGO, PDCD6IP, MGLL, KMT5C, KLHL20, ISG20, DHRS13, COX14, CCDC148, TMED3,
SLC4A8, SERPINB8, SCNM1, P3H3, LYSMD1, HM13, GORAB, COA3, CNTD1, CDKN1C, APPBP2, ZNF576, REXO2, PRDX1, PARP16, IRGQ, GPR137B, DPYSL3, UROS, RNPEP, RNF40, PPARGC1A, PEX3, LEO1, EIF1AD,
DCBLD1, CFAP119, CBLL1, BCCIP, BANF1, B9D1, ADAT2, SP8, SCN5A, DUSP10, ASPHD2, ZNF579, UBXN11, TSC22D3, TMED1, SUMF1, STX18, RRP1B, NCBP2L, MAGI2, MACIR, HSF2BP, EPRS1, CCNB1, ZCCHC7,
UFC1, TRIM62, RABL2B, CIMAP3, FITM2, EMB, DUS2, DDX28, ADPGK, SELL, SARAF, PRCD, NOTCH2NLC, ARL17B, ARL17A, WTAP, USP49, TCF7L1, SPINT2, SOD2, RNF187, H4C16, FUT4, DDX41, CSRNP2,
ADPRS, ZNF780B, ZNF596, SERTAD3, ISCA1, SNX17, SAP30L, PTPN4, PPP2R3B, MRFAP1L1, IGDCC3, EIF3H, EIF2B4, ATP8B3, UBTD1, RWDD1, RNF220, MMS19, HSCB, ELOVL2, CHEK2, ATAD5, ZNF570, ZKSCAN2, UBE2I,
TTC39A, SLC27A3, POLR3G, MBLAC2, GOLPH3, CRNDE, C10orf143, ZNF391, OXCT1, OCIAD1, BACH1, ACYP2, ZFP82, TEFM, STON2, NUP214, MTHFD2, LAMTOR5, ERFL, EDEM2, TNFRSF10D, NAGPA, KIAA0319, VWA7, TOR1AIP1,
EPHA8, DNTTIP2, DHRS4, ATF2, ASCC3, UBR2, TRIAP1, SMG8, NKAIN2, IMP3, GPR158, C2CD2, ANO6, USP9X, FBXL13, CFAP298-TCP10L, CFAP298, CC2D1A, BRME1, BMS1, ARMC10, WBP1L, TEDC2, SMIM8, MTF1,
MFAP3, FAM114A2, DPY19L4, BICD1, BASP1, ZBTB37, XPOT, PRLH, ARK2N, SLC25A13, MPC1, KPNA2, GET1, ESPNL, ERLIN2, B4GALT7, RPTOR, RFX5, MRPL53, BTF3, ANXA7, PSMG1, PPIH, EYA3, DMRTA2,
RTTN, PIK3C2B, PA2G4, NOD2, FAHD2B, DGKZ, BRAP, ACAD10, NBPF12, MRPS35, EBNA1BP2, DENND4B, CFAP57, ABT1, STAMBPL1, RIC8B, METTL26, DNAH14, AGPAT1, ZNF497, RUVBL1, PIP4K2B, PAQR7, MYO3A, HINT3,
EEFSEC, ST6GALNAC6, SRP68, ASH1L, RRP9, PARP3, CUL7, CHMP3, CDIPT, SNAPC5, PPP3CA, MSL2, HDAC2, ZNF18, CAMK2N2, ARL4C, ADRA2A, TSFM, SLC3A2, CAMKK1, PDXK, FAM149B1, ECD, RAB40B, RFC3,
LGALS8, EIF4A3, NHERF1, RPL21, PDE4DIP, IGF1
